GO term: immune response involved in response to exogenous dsRNA
Species: Mus musculus
Database: Gene Ontology annotations
Description: Any immune response that is involved in response to exogenous dsRNA.
Identifier: GO:1902615
Synonyms: immune response involved in response to exogenous double-stranded RNA
Parent terms: is a immune response; part of response to exogenous dsRNA
Aspect: biological process
Evidence codes: IMP mutant phenotype

Genes annotated directly (1):
- Hcfc2 (host cell factor C2): acts upstream of or within, IMP (occurs in macrophage) PMID:28970238
